compound 43 [PMID: 34781683]
Homo sapiens, Probes & Drugs

Targets (4):
- CARM1 (coactivator associated arginine methyltransferase 1): inhibitor; biochemical pActivity 5.43
- HCAR2 (hydroxycarboxylic acid receptor 2): agonist; biochemical pActivity 7.4
- PRMT6 (protein arginine methyltransferase 6): biochemical pActivity 6.31
- PRMT8 (protein arginine methyltransferase 8): biochemical pActivity 6.04
